Dilated Mitochondrion MP:0011632
Mus musculus, Enrichr library MGI Mammalian Phenotype Level 4 2024

Set type: genes associated with a phenotype
Resource: http://www.informatics.jax.org/

Genes (13):
- Muc2 (mucin 2)
- Cmtm3 (CKLF-like MARVEL transmembrane domain containing 3)
- Dguok (deoxyguanosine kinase)
- Orai1 (ORAI calcium release-activated calcium modulator 1)
- Mtfmt (mitochondrial methionyl-tRNA formyltransferase)
- Cacna1s (calcium channel, voltage-dependent, L type, alpha 1S subunit)
- Sod1 (superoxide dismutase 1, soluble)
- Hacd2 (3-hydroxyacyl-CoA dehydratase 2)
- Lancl1 (LanC (bacterial lantibiotic synthetase component C)-like 1)
- Htra2 (HtrA serine peptidase 2)
- Lrrk2 (leucine-rich repeat kinase 2)
- Slc8a1 (solute carrier family 8 (sodium/calcium exchanger), member 1)
- Chdh (choline dehydrogenase)
